Organism: Homo sapiens
Source: miEAA, miRWalk GO mature

microRNAs (17):
- hsa-miR-186-5p
- hsa-miR-106b-5p
- hsa-miR-130b-3p
- hsa-miR-183-5p
- hsa-miR-15a-3p
- hsa-miR-769-5p
- hsa-miR-96-5p
- hsa-miR-124-3p
- hsa-miR-192-5p
- hsa-miR-215-5p
- hsa-miR-373-3p
- hsa-miR-222-3p
- hsa-miR-193b-3p
- hsa-miR-1-3p
- hsa-miR-19b-3p
- hsa-miR-9-5p
- hsa-miR-29a-3p

microRNA set: GO0004535 poly a specific ribonuclease activity
